GOBP_FOREBRAIN_NEURON_DEVELOPMENT
Homo sapiens, MSigDB 2026.2.Hs, GO biological process

forebrain neuron development

Exact source: GO:0021884

Members (21):
PLXNA3, FGFR2, ZMIZ1, UQCRQ, LHX8, DRD1, LHX6, SCYL2, DRD2, ADAT3, ADAT2, SEMA3E, OGDH, NRP1, FGF8, PLXNA1, DISC1, NDNF, ATP7A, RAPGEF2, NRP2
